# SKOR2 (SKI family transcriptional corepressor 2)

Organism: Homo sapiens
Source: ChEA3 tissue library, colon
Content: genes co-expressed with the factor in samples of this tissue

Co-expressed genes (300):
RPL7P1, RP1-107N3.1, SP8, RP11-797H7.6, RP11-26C10.1, RP11-432M8.7, CTC-394G3.2, RP11-642E20.5, USP17L18, RP11-613E4.5, RP11-432M8.12, CT476828.20, KRTAP21-4P, AC090498.1, STUM, DNM1P30, BRK1P2, LA16C-2F2.5, PGAM1P4, RP11-107E21.1, MYCLP2, FTLP16, AC006445.1, RP11-856M7.8, FEZF2,
RP11-2A1.1, RP11-358N4.3, IGHVII-51-2, RP11-183E24.1, RP11-284H12.1, ARL2BPP5, RP11-395B20.2, KRT7, RP11-208C17.4, CTC-459F4.7, RP11-8L8.1, SBK2, FAM90A18, FAM90A19, RP11-272M24.2, HSPA8P17, RP6-29D12.3, TRPS1, RP11-528A4.3, DUX4L16, REXO1L6P, RP11-456J20.2, PTMAP5, RP11-401G5.1, TRIM60P15,
CTB-55P19.1, IGHV3-57, KIF2B, OR7A1P, GFRA4, AL596220.1, RP11-335E8.1, FLNB, NECTIN4-AS1, AC010975.2, CTD-2012B7.1, NECTIN4, RP11-536C10.14, MRPL35P1, DUX4L34, RP11-131O15.2, RPL5P13, GPR78, RP11-485B17.12, GRAMD4P6, RP11-321E2.11, S100A14, RP11-419C19.1, REN, DEFB110,
RP11-545G3.2, RP11-413N13.1, RPSAP50, CTD-2335L22.6, WI2-2373I1.1, FAM90A12, MTND5P41, NKAIN1P1, ZFHX3, AC073464.6, SRIP1, SCP2D1, SAPCD2P1, OR8B8, RP11-10A7.1, AC007312.3, AP001342.1, RP11-448N3.1, RPF2P2, RP11-762J3.1, RP13-539F13.2, NKX1-1, RP11-1152B5.1, NOVA2, DUX4L19,
OR2T27, OR2T12, RPL12P3, PLEC, RP11-49K24.9, DCAF13P2, MTCO2P3, RP11-548B3.3, KRT13, AC011225.1, HSFY5P, RP11-232D9.2, GAGE12B, ADAM23, PSKH2, NOBOX, RPL12P46, RP11-498M14.2, GTF2IP2, RP11-126O22.4, AC018696.1, DUX4L4, AL691477.1, RP11-539G18.1, RP1-85D24.3,
OR52Z1, OR51L1, HNRNPA1P10, SPATA31A5, H4C1, AC009963.4, NEK4P2, RP11-804M7.2, AC093826.1, TRAJ31, AC018696.4, CH17-333M13.2, MOCS1P1, PADI1, CTD-2616J11.15, RP11-261B23.1, AC114760.1, DIS3L2P1, RP11-1292F20.1, OR7E33P, DNAAF11P1, AC104772.1, PATE3, FAM90A23, BRD9P2,
BNIP3P31, OR51T1, THAP12P4, MTND2P7, RP11-118M12.1, DUX4L9, GRAMD4P1, SETP12, RPL7AP13, FANCD2OS, DUX4L8, CYP11B2, FRMD8P1, EIF1AXP1, RP11-511I11.2, FABP5P4, DPRXP7, RP5-1014O16.1, DUX4L18, WBP1LP10, KRTAP9-9, RP4-663N10.3, RP11-510M2.8, RP11-265D19.7, VN1R40P,
RIMBP3B, RPL39P3, FAM166AP9, RP11-300I6.5, CTD-2258A20.3, RP11-417N10.5, RP11-1094M14.1, OR51A9P, RP11-163O19.3, VN1R70P, TFF2, CTD-2269E23.3, HAUS4P1, PPP1R26P2, HS3ST4, TRIM64FP, KBTBD13, OR2G6, RP11-404J24.1, PHKG1P4, RP11-796L2.1, AC062016.1, FLYWCH1P1, ELOA3P, RNASE12,
KRT17P3, RP11-635O16.1, TRAV15, RP11-71C5.2, XTBD1P1, RP3-481A17.1, RP11-126O22.8, RP11-13L2.1, RP4-639J15.2, CICP19, RP11-52M17.1, RP11-587P21.1, HMGN2P22, OR4K17, HNRNPDLP1, CH17-248H7.3, OR2V2, RPL18AP8, PHB1P17, TRIM51G, FER1L4, RP11-480G3.1, RP11-478B11.2, OR5M3, BOD1P1,
RP3-352A20.1, RP11-272G22.1, CCNB1IP1P2, AP006288.1, FOXB2, RP5-827A12.2, RP11-51I5.1, RP11-19N8.3, IGLV3-2, FAM231A, PRAMEF4, OR5H8, RP5-905H7.10, CLUHP5, GAPDHP56, MYH9, FAM166AP5, TAS2R7, COX6CP17, DHRS3, RPL36AP53, RP11-419C19.3, RP11-313E19.1, HSPE1P12, C1orf185,
GAPDHP54, RP11-47A17.2, RP11-434J24.2, MYO18A, DUX4L26, HPRT1P2, MPRIP, OR5AR1, MICOS10-NBL1, OR2AP1, MARCKSL1P1, RPL7AP72, MTCO2P29, AC073264.6, ZNF114P1, AC024060.1, OR5C1, TRGVA, PSMD1, CTD-3199J23.6, UBTFL7, OR7E106P, CH17-472G23.1, AC139085.2, RP11-812I20.2,
ENPP7P13, AC090154.1, PPP1R26P3, ABCD1P4, SSU72P6, PTH2R, AC152010.1, RP11-585F1.8, RP11-232D9.4, RP11-731D1.3, RP11-476I15.6, AC008069.2, NECAP1P1, RP11-1281K21.9, GSG1L, PTMA, NTSR2, AKIRIN1P2, RNF11P2, TRARG1, RP4-630C24.1, RP11-621H8.1, RP11-253I19.4, HLA-V, RP5-905H7.7
